Organism: Escherichia coli K-12
Source: Gene Ontology annotations
Aspect: molecular function
Evidence codes: IEA electronic annotation

Genes annotated directly (2):
- miaB (isopentenyl-adenosine A37 tRNA methylthiolase): enables, IEA
- rimO: enables, IEA

GO term: methylthiotransferase activity
Catalysis of the addition of a methylthioether group (-SCH3) to a nucleic acid or protein acceptor.
Identifier: GO:0035596
Synonyms: MTTase
Parent terms: is a alkylthioltransferase activity
Child terms with annotated genes: tRNA-2-methylthio-N(6)-dimethylallyladenosine(37) synthase activity (1); aspartic acid methylthiotransferase activity (1); protein methylthiotransferase activity (1)
